# apoptotic nuclear changes (GO:0030262)

Organism: Homo sapiens
Source: miEAA, GO Annotations indirect mature

microRNAs (87):
- hsa-miR-6779-3p
- hsa-miR-1252-3p
- hsa-miR-302c-3p
- hsa-miR-100-3p
- hsa-miR-651-3p
- hsa-miR-155-5p
- hsa-miR-520b-3p
- hsa-miR-520c-3p
- hsa-miR-93-3p
- hsa-miR-6837-3p
- hsa-miR-302d-3p
- hsa-miR-301a-3p
- hsa-miR-1225-3p
- hsa-miR-596
- hsa-miR-1-3p
- hsa-miR-4295
- hsa-miR-6807-5p
- hsa-miR-500b-3p
- hsa-miR-4726-3p
- hsa-miR-4520-3p
- hsa-miR-520a-3p
- hsa-miR-339-5p
- hsa-miR-6830-5p
- hsa-miR-4639-3p
- hsa-miR-6810-5p
- hsa-miR-548f-5p
- hsa-miR-19a-3p
- hsa-miR-1468-3p
- hsa-miR-373-3p
- hsa-miR-676-5p
- hsa-miR-376b-3p
- hsa-miR-147a
- hsa-miR-519c-3p
- hsa-miR-1233-3p
- hsa-miR-138-5p
- hsa-miR-519a-3p
- hsa-miR-432-5p
- hsa-miR-3144-5p
- hsa-miR-548g-5p
- hsa-miR-2467-5p
- hsa-miR-122-5p
- hsa-miR-3666
- hsa-miR-22-3p
- hsa-miR-376a-3p
- hsa-miR-5699-3p
- hsa-miR-412-3p
- hsa-miR-19b-3p
- hsa-miR-376c-3p
- hsa-miR-4520-2-3p
- hsa-miR-454-3p
- hsa-miR-4699-3p
- hsa-miR-130b-3p
- hsa-miR-372-3p
- hsa-miR-323a-3p
- hsa-miR-8063
- hsa-miR-302a-3p
- hsa-miR-130a-3p
- hsa-miR-3191-3p
- hsa-miR-6893-3p
- hsa-miR-301b-3p
- hsa-miR-302b-3p
- hsa-miR-125a-3p
- hsa-miR-431-5p
- hsa-miR-1199-3p
- hsa-miR-3682-5p
- hsa-miR-4698
- hsa-miR-302e
- hsa-miR-520e-3p
- hsa-miR-548aj-5p
- hsa-miR-520d-3p
- hsa-miR-146b-3p
- hsa-miR-10a-3p
- hsa-miR-92a-3p
- hsa-miR-3662
- hsa-miR-6809-5p
- hsa-miR-1301-3p
- hsa-miR-519b-3p
- hsa-miR-370-3p
- hsa-miR-548aw
- hsa-miR-3194-5p
- hsa-miR-218-5p
- hsa-miR-1276
- hsa-miR-4652-5p
- hsa-miR-4421
- hsa-miR-6794-3p
- hsa-miR-376a-5p
- hsa-miR-548x-5p
